Organism: Homo sapiens
Source: miEAA, NPInter precursor

microRNAs (1):
- hsa-mir-1296

microRNA set: SIGMAR1
